Yellow fever virus 1899/81: curated Gene Ontology annotations
Source: UniProt-GOA
Evidence codes: ISS sequence or structural similarity

extracellular region (cellular component, GO:0005576)
- P29165 (Genome polyprotein): located in, ISS

host cell cytoplasm (cellular component, GO:0030430)
- P29165: located in, ISS

host cell endoplasmic reticulum membrane (cellular component, GO:0044167)
- P29165: located in, ISS

host cell nucleus (cellular component, GO:0042025)
- P29165: located in, ISS

virion membrane (cellular component, GO:0055036)
- P29165: located in, ISS
